Organism: Homo sapiens
Source: ChEA3 tissue library, pancreas
Content: genes co-expressed with the factor in samples of this tissue

Co-expressed genes (300):
ATF5, EIF3B, CGAS, KIF4A, TPX2, SNX18P7, HOXC11, TYMS, PSMC4, MCOLN2, TRIM28, ARHGAP11A, CDCA5, KCTD5, CYB5R2, MELK, PKMYT1, RRM2, RP11-125H8.1, E2F1, PRAME, AVPR2, CEP55, CIP2A, SPAG5,
WDR62, HOXC12, RP11-216L13.21, SLC35F2, SRSF2, FOXO1B, RACGAP1, CDCA7, U2AF2, BNIP3P11, GINS1, KIF23, TIMM50, ANKRD63, HOXC13, MRGBP, TMEM278, HJURP, TRIM65, DNAAF5, ADORA2B, NCAPG2, DDIAS, PLK1, PAF1,
RP11-71B7.1, BIRC5, CNTROB, CCDC137, CTB-14A14.2, BUB1, RP11-55J15.2, PRC1, ATP8B3, CDCA8, HMX2, CENPO, TEDC2, RRS1, SARS2, PXN, RAD54L, GTSE1, FANCI, NCAPH, PUS1, SLC25A10, KIF11, HOXC10, UHRF1,
UBE2S, CABYR, ZNF780B, TROAP, MYBL1, CENPI, MCM4, SUPT5H, MYBBP1A, CTPS1, PRR35, RP11-496I2.5, GEN1, NXN, BUB1B, SMC4, FHL2, ZNF787, VAX1, ESPL1, AURKA, FBL, CHEK1, AFAP1L2, CHRNA10,
BRME1, TBX1, ECT2, CEND1, HMX3, NUP85, AKT2, FBXO27, PAX2, SLFNL1, QTGAL, HERC4, TYSND1, MGAT5B, HHIPL2, RP11-126O22.1, KIF22, ERCC6L, ISOC2, ANLN, RP11-501C14.7, MED29, SPDL1, MUS81, ALYREF,
NSUN5, MTHFD1, HASPIN, EIF3K, HOXC6, NOC2L, DNMT1, HOXB7, SAMD4B, IRAK1, SGO2, NEMP1, B4GALNT1, KRT8P12, TOMM40, KREMEN2, HSPBP1, FASTKD4, MRPS12, SLC5A6, CDC20, MCM8, ZNF878, POLA2, UBE2M,
CENPA, STIL, CCNF, PSRC1, HSF2BP, MSH2, ATIC, RTL10, RP11-435F17.3, POGLUT3, PAQR4, FBXO17, KIFC1, DEPDC1, ZWINT, MT1L, RP3-468K18.6, INHBB, CBX3, LMNB2, TK1, PRIM2, ORC1, RP1-302G2.5, DDX56,
MAP3K14, HELLS, RPS16, GAS2L3, E2F8, KIF2C, ACP7, CDAN1, AC114776.1, DRAP1, VIM, SHCBP1, DSCC1, PTPN14, FIGNL1, RP11-146E13.5, ZBTB45P1, TRIP13, RUMY1, CARD18, MCM2, SLC4A11, NFKBIB, HNRNPAB, SMPD4,
LRRC14B, GRHPR, ANAPC7, MRTO4, TACC3, MCM10, SPDYE17, MCM3, DSN1, MRPL12, ALX4, RGS20, BUB3, BARX1, CDC7, PDCD11, TOX2, DHH, ZNHIT6, PIAS3, PPRC1, DHX37, CKAP2L, ESX1, H3P4,
EZH2, PIF1, CDK1, WDR76, RAD51, POLQ, MYADM, DUXAP8, RUMY2, PPAN, KIF14, DNAJC9, EIF4G1, C12orf56, DNAJA3, FOXM1, WDR4, RUMY4, CIMAP1D, SH2D5, DDX43, NDC80, PABIR2, KNL1, SNX8,
GATA2, TOPBP1, GRWD1, ELMOD1, FLVCR2, BTG4, HTR1B, TIMM44, ACOT7, NCLN, MCM5, OOEP, SRM, SLC16A13, LRRC46, EXO1, ARMC7, POLR1E, FOXK2, RRP1, CHAF1A, ENTREP3, CD109, DLX2, TTPA,
AC008427.2, NEU3, RP13-766D20.1, RBM42, KIF18B, NSUN2, RP11-834C11.12, AKT1S1, TFAP2E, HNRNPA2B1, DDX12P, POLE, CCT6A, TCOF1, TIMELESS, CTAGE7P, ZNF239, LRWD1, MYBL2, OR2AG2, RP11-495P10.9, SUSD5, RP11-23J9.7, RP11-564D11.3, SATB2

Transcription factor: OVOL3 (ovo like zinc finger 3)
